# negative regulation of calcineurin-NFAT signaling cascade

Organism: Homo sapiens
Source: Gene Ontology annotations
Aspect: biological process
Evidence codes: IBA biological aspect of ancestor; IDA direct assay; IEA electronic annotation; IMP mutant phenotype; ISS sequence or structural similarity

Any process that stops, prevents, or reduces the frequency, rate or extent of the calcineurin-NFAT signaling cascade.

Genes annotated directly (12):
- PRNP (prion protein (Kanno blood group)): involved in, ISS; IEA
- DYRK2 (dual specificity tyrosine phosphorylation regulated kinase 2): involved in, IMP PMID:16511445
- MYOZ1 (myozenin 1): involved in, IEA; ISS PMID:18846255
- HOMER2 (homer scaffold protein 2): involved in, IMP PMID:18218901
- FHL2 (four and a half LIM domains 2): involved in, IMP PMID:22851699; IBA; IEA
- RCAN1 (regulator of calcineurin 1): involved in, IMP PMID:12809556
- HOMER3 (homer scaffold protein 3): involved in, IMP PMID:18218901
- MYOZ2 (myozenin 2): involved in, ISS (occurs in heart); IEA
- ACTN3 (actinin alpha 3): involved in, ISS (occurs in muscle organ); IEA
- ATP2B4 (ATPase plasma membrane Ca2+ transporting 4): involved in, IMP PMID:15955804; IDA (occurs in fetal cardiomyocyte) PMID:19287093; IDA (occurs in endothelial cell of umbilical vein; part of negative regulation of cellular response to vascular endothelial growth factor stimulus) PMID:25147342; IEA
- GSK3B (glycogen synthase kinase 3 beta): involved in, IMP PMID:9072970
- CHP1 (calcineurin like EF-hand protein 1): involved in, IDA PMID:10593895; IBA

Complexes and other annotated entities (1):
- hsa-miR-124-3p: involved in, IDA PMID:23853098

Identifier: GO:0070885
Synonyms: down regulation of calcineurin-NFAT signaling cascade; down-regulation of calcineurin-NFAT signaling cascade; downregulation of calcineurin-NFAT signaling cascade; negative regulation of calcineurin-NFAT signalling cascade
Parent terms: is a regulation of calcineurin-NFAT signaling cascade; is a negative regulation of calcineurin-mediated signaling
Regulates: negatively regulates calcineurin-NFAT signaling cascade
